# negative regulation of interleukin-4 production (GO:0032713)

Organism: Mus musculus
Source: miEAA, GO Annotations indirect mature

microRNAs (5):
- mmu-miR-205-5p
- mmu-miR-210-3p
- mmu-miR-24-3p
- mmu-miR-26b-5p
- mmu-miR-449a-5p
